# pqm-1 (Zinc finger transcription factor pqm-1) (part 1 of 2)

Organism: Caenorhabditis elegans
Source: UniBind robust binding sites
Method: ChIP-seq peaks with a well-placed motif match, within 500 bases of a transcription start site

Genes with a site, most supported first (3057):
Y51F10.7, F21A9.1, inx-15, lfe-2, tent-5, 21ur-14736, frm-4, 21ur-11585, haf-9, T05E7.1, K04F10.1, ZC328.3, R10A10.1, dhod-1, T10B11.5, scav-6, F26A3.4, taf-5, F30F8.5, dhs-3, F55H12.7, cbl-1, C12C8.t2, C12C8.t5, aqp-9,
K07A1.t1, K07A1.19, C01A2.6, C01A2.10, ttm-5, T07D3.9, pod-2, btb-9, math-27, fbxc-19, trpl-5, C17F4.7, ipla-1, aagr-2, ZK546.20, ZK546.18, nas-29, F58A6.12, lys-8, C17G10.12, K05F1.12, cgt-3, 21ur-12205, F59G1.14, mir-60,
C32D5.15, K03H9.8, linc-138, C18H9.6, lst-6, lst-5, aqp-1, mthf-1, dab-1, drd-1, sptf-2, jun-1, acs-7, nlt-1, F27E5.9, asah-2, T09F3.6, C05D12.2, Y57A10A.14, mir-77, srh-70, T21B4.20, clec-62, clec-63, dct-18,
cyd-1, F42G4.6, sre-48, Y39G8B.10, Y39G8B.13, lec-6, clec-150, R06B10.8, pals-19, C39B5.10, Y54F10AM.8, pho-9, 21ur-15373, nipa-1, mfsd-8.3, mrps-31, cyp-25A2, xbp-1, mpc-1, pfas-1, F10F2.10, T15B12.1, dnpp-1, C28H8.14, frm-2,
wht-1, oatr-1, C16A3.14, dlc-1, T26A5.10, F23F12.13, sma-3, pcp-1, K12H4.7, F10E9.13, F10E9.15, ZC262.13, F42H10.6, F42H10.14, C40H1.7, F40F12.9, cbp-3, T20G5.15, spp-1, rib-2, tbb-1, gda-1, crh-1, Y56A3A.37, Y56A3A.38,
Y56A3A.33, rml-1, smf-3, Y54G2A.52, zip-11, ltah-1.2, clec-72, 21ur-13241, clec-78, R07C12.2, M01H9.4, M01H9.8, M01H9.9, ZK185.3, 21ur-4068, 21ur-2480, 21ur-12881, 21ur-9606, 21ur-5541, paqr-1, lec-11, irld-7, 21ur-14342, 21ur-9193, cest-10,
srlf-7, C42D4.17, ifo-1, Y40C5A.20, Y40C5A.21, pitr-1, his-61, his-62, praf-3, spp-8, F21D5.3, 21ur-5749, F49C12.7, elo-1, fbl-1, T13F2.2, fat-4, ipla-7, 21ur-14738, R10H10.3, F13B12.3, ugt-44, gtl-1, ZK822.8, pgp-1,
clec-186, scl-2, ttr-45, Y62E10A.13, ugt-22, 21ur-2202, 21ur-15276, 21ur-6874, 21ur-1266, 21ur-3629, 21ur-1379, 21ur-2469, 21ur-8945, 21ur-1984, 21ur-12080, 21ur-13889, nspg-9, 21ur-5258, 21ur-4100, 21ur-10364, 21ur-7680, 21ur-7490, 21ur-7516, 21ur-11848, linc-60,
Y105C5A.13, Y105C5A.24, 21ur-12894, 21ur-6796, 21ur-7343, 21ur-12997, 21ur-8073, 21ur-6263, 21ur-12855, 21ur-13200, 21ur-7757, 21ur-4158, 21ur-4922, 21ur-8064, 21ur-12342, 21ur-15103, 21ur-248, 21ur-3774, 21ur-6488, 21ur-3826, mfsd-8.1, 21ur-3303, 21ur-2615, 21ur-9371, 21ur-8203,
C49C3.10, C49C3.9, elo-2, lipl-5, T21H3.1, dhs-14, F54E2.1, ugt-64, cyp-34A9, exc-15, gtnt-28, swt-7, C03A7.13, C35A11.4, T05C3.6, hpo-15, rme-1, bcl-11, F13H6.9, cpr-4, 21ur-14330, T15B7.8, npa-1, sptl-2, K07C11.8,
F21F8.6, F28A12.5, F28A12.9, B0507.3, H24G06.2, lipl-2, ugt-17, ZK856.5, chpf-1, ttr-23, D1054.18, D1054.23, T04C12.8, act-1, T04C12.16, T04C12.25, T04C12.30, aat-6, T11F9.24, T11F9.25, pyc-1, R13H4.13, adh-1, cpr-1, C52E4.17,
W04D2.8, T28H10.2, lgmn-1, lap-2, W07G4.11, W07G4.8, clec-41, zip-5, srx-125, ttr-44, cav-2, F35E12.9, C54G10.1, cpr-3, nhr-291, C29F3.7, oac-20, F36G9.17, F47H4.2, fbxa-134, fbxa-108, F59A1.t2, twk-33, R10E8.6, C08E8.12,
C08E8.15, ZK228.3, ZK228.t1, hmit-1.1, Y51A2D.13, Y39B6A.5, clec-50, daf-3, T24C12.3, linc-150, H01M10.1, clec-265, hrg-11.2, lbp-3, F11D5.1, ckc-1, aex-4, hrg-1, R02E12.9, mop-25.1, ets-10, 21ur-13027, F02E8.7, F02E8.8, amt-4,
C42D8.1, H28G03.2, dpyd-1, lro-1, 21ur-12998, pept-1, K04E7.4, cpr-6, dhs-28, lron-7, spp-3, spp-14, K09F5.9, cdd-1, kqt-2, ifd-1, C28G1.t2, C28G1.t3, C28G1.10, scav-5, sfxn-1.5, gst-42, D1053.2, nspa-9, cdf-2,
linc-142, ivns-1, T14G8.5, F48C11.6, C33G3.4, kola-4, svh-5, psa-3, Y40C7B.4, lec-9, cgt-2, haf-4, wwp-1, Y65B4BR.10, ptr-21, W03D8.2, linc-167, Y54E10A.29, Y47G6A.5, acd-1, R12E2.8, gcy-28, acbp-1, ugt-26, F21F3.6,
C46H11.2, pfkb-1.1, erm-1, dhs-2, nath-10, zipt-2.4, ech-1.2, lbp-5, K02F2.11, W01A8.8, K07G5.5, ttx-7, kbrl-1, D2030.2, C36B1.6, C36B1.13, rps-15, F36A2.9, F55H12.2, F55H12.3, C41G7.8, mekk-3, blmp-1, Y106G6H.1, ubc-25,
C35E7.t1, bath-25, F46A8.1, M04D5.3, prel-3, dpsm-1, dlk-1, acox-1.3, tba-2, gale-1, pals-2, F17B5.1, hpo-13, etr-1, T25D3.5, misc-1, B0432.10, T04B8.5, clec-43, K02E7.6, W09B6.4, aat-7, bath-46, bath-47, fbxa-161,
C52E2.4, C52E2.5, math-37, gba-1, fbxa-4, sri-39, F33H12.7, sri-38, F22E5.17, nhr-119, C16C8.t1, C16C8.t2, C16C8.24, F19B10.13, mth-2, acs-11, F26G1.11, nsy-1, F59A6.13, mpk-2, C04G6.11, crh-2, C34F11.18, pho-1, linc-49,
sahd-1, C17C3.3, F10C1.9, ifb-2, F10C1.14, tag-234, F55C12.19, egl-44, C32D5.7, F31E8.4, C04A2.16, pmp-1, C44B7.17, B0252.5, prx-13, ada-2, C30G12.9, C30G12.10, ZK1290.13, ZK1290.14, alfa-1, T05A6.15, F35C11.2, F35C11.4, F22B5.4,
F54C9.3, prx-5, B0457.6, C18E9.5, sym-2, gst-13, arrd-3, M176.4, M176.14, M176.16, chil-23, 21ur-14693, cyp-13A1, T10B9.14, cyp-13A2, aakg-5, lact-2, ZK673.1, R166.11, C14A4.6, W02B12.1, cisd-1, dnj-13, F54D5.18, F54D5.22,
F54D5.4, F54D5.23, F54D5.3, F07A11.10, ghi-1, ctsa-1.2, arrd-8, daf-22, clec-8, vps-2, tiar-2, Y46G5A.36, nep-17, phdh-1, C01B9.1, anr-12, F08G2.10, cup-14, osta-3, sqst-5, T19C3.11, zip-2, linc-37, K02F3.15, K02F3.2,
T24C4.10, fbxa-59, fbxa-60, clc-26, Y119D3B.21, Y119D3B.23, fbxa-31, fbxa-49, fbxa-35, fbxa-80, fbxa-19, fbxa-74, fbxa-9, fbxa-219, 21ur-11898, 21ur-10824, nhr-121, gpa-17, cest-25, prk-2, C34C12.9, hmit-1.3, T24A11.5, metl-6, nit-1,
tif-1A, C36E8.11, ugt-62, ZC395.5, ZC395.12, F09F7.5, B0244.10, W04D12.2, rotr-1, wht-7, 21ur-11634, nfm-1, F42A10.t1, F42A10.t2, F42A10.11, F42A10.12, let-767, mel-32, lim-8, F28F5.6, F28F5.11, K04C2.3, prps-1, nspg-6, alh-12,
aco-2, eef-1B.1, F54H12.9, tsp-2, ugtp-1, F54F2.13, spk-1, rheb-1, hlh-11, F58A4.16, R10E11.5, gpdh-2, T16G12.1, ZK1128.10, nex-2, obr-1, sbp-1, Y75B8A.28, zip-12, Y75B8A.63, zip-1, Y49E10.18, Y111B2A.32, Y111B2A.33, shpk-1,
dbn-1, Y66H1A.5, Y66H1A.9, F56A11.12, K11H12.4, K11H12.10, faah-3, C34H4.1, clec-85, vrp-1, Y54G2A.28, Y67D8A.9, mir-270, T26C12.1, bris-1, F37C4.6, F37C4.8, K08D10.10, R07C12.1, trpl-2, R08C7.12, trx-3, siss-1, F19C7.2, nhr-104,
21ur-10967, 21ur-10792, H06H21.8, 21ur-15151, 21ur-10158, 21ur-13380, gba-4, 21ur-7206, elo-5, 21ur-7851, C39H7.4, 21ur-1242, 21ur-3796, 21ur-15452, 21ur-6751, 21ur-206, 21ur-6898, B0350.t1, 21ur-5229, 21ur-3644, B0350.73, 21ur-4200, asp-9, 21ur-4577, 21ur-7199,
21ur-11274, C49A9.9, C49A9.4, 21ur-7234, F58F9.3, aat-4, T13A10.1, 21ur-1534, 21ur-9114, 21ur-13556, cest-4, C17H12.11, 21ur-7761, 21ur-12369, 21ur-6689, C17H12.8, H20E11.1, 21ur-14312, 21ur-8870, 21ur-7170, C05B10.15, C05B10.19, C05B10.21, adah-1, D2024.14,
sqst-2, C08G9.9, nhr-8, klo-1, C33H5.13, faah-2, clec-51, serp-1.2, aagr-1, 21ur-14060, 21ur-13958, linc-135, cyp-33E2, 21ur-15295, F42A9.17, pgm-3, nhr-11, C01F6.13, nrfl-1, F56H11.8, F56H11.11, spp-18, chca-1, K07F5.21, pyp-1,
tkt-1, unc-43, C02F4.9, R09H10.3, R09H10.5, ugt-54, prx-14, C05C12.4, wht-2, C10C6.13, F12F6.1, lys-4, mir-8207, T12A7.2, T12G3.2, T12G3.9, F35G2.20, ugt-65, irg-4, F53B2.8, ZK896.5, 21ur-13253, K08D8.6, K08D8.7, K08D8.8,
K08D8.3, F55G11.8, W02A2.9, C08F11.13, 21ur-2161, 21ur-10990, 21ur-11557, 21ur-13467, ent-4, 21ur-3242, 21ur-1610, 21ur-5733, 21ur-10007, 21ur-10431, 21ur-15083, 21ur-10283, sqrd-1, 21ur-936, 21ur-5517, 21ur-10600, F55B11.4, 21ur-3224, 21ur-11028, 21ur-1506, 21ur-15701,
21ur-8564, 21ur-9115, 21ur-8859, 21ur-8450, 21ur-6544, 21ur-4971, 21ur-4020, 21ur-2135, 21ur-1655, 21ur-4564, 21ur-12911, 21ur-11083, 21ur-6860, 21ur-10411, Y105C5A.15, 21ur-13151, 21ur-8264, 21ur-2740, 21ur-10147, 21ur-12308, Y105C5B.9, 21ur-6618, gln-3, 21ur-2369, 21ur-5,
21ur-3369, 21ur-189, 21ur-4440, 21ur-4102, 21ur-2485, 21ur-10901, 21ur-14482, Y51H4A.25, 21ur-3658, 21ur-3097, 21ur-6650, 21ur-7280, 21ur-8851, F08A7.1, Y39D8A.1, M02H5.8, nhr-99, nhr-55, nhr-130, nhr-131, F31F4.1, srh-2, trm-2A, cpr-5, cmd-1,
pqn-54, fpn-1.2, oac-32, nhr-256, ZK697.16, gtnt-42, T08B1.1, ldp-1, cyp-32B1, Y45G12C.1, C24B9.3, srj-49, Y73C8B.3, Y73C8B.9, btb-21, K09D9.1, unc-62, elt-7, H23N18.6, srr-6, 21ur-13377, cpt-4, F08F3.12, acl-6, C14C11.4,
gcst-1, galt-1, C10F3.15, F31F7.1, F13H6.11, lec-10, 21ur-14753, acs-1, fut-2, mir-70, pmp-5, mtl-1, odc-1, K11C4.13, nhr-42, F10D2.8, cyp-35A2, fbxa-105, R13D7.5, T05B11.10, F26D11.15, asp-6, asp-12, asp-5, F52E1.14,
bus-6, his-5, his-6, smk-1, fip-4, magu-2, gck-1, F21C10.10, F07C3.9, C50F4.1, drap-1, F40F9.14, F40F9.15, fshr-1, lea-1, R04B5.5, C51E3.10, nhr-232, lys-1, linc-38, lys-2, ugt-33, T28B11.1, T28B11.5, F28H7.3,
D1054.5, saeg-1, 21ur-12286, F32D8.12, spp-16, F17C11.6, C13G3.9, C13G3.10, C13G3.11, gpa-1, T19C4.11, T19C4.16, K10D6.4, K10D6.15, cln-3.1, T03F7.7, mfsd-8.2, T04F3.6, T04F3.11, K12G11.7, K12G11.8, mif-2, C52E4.13, F57F5.t1, F57F5.7,
frm-7, dhs-21, C15C8.7, nid-1, T16G1.4, 21ur-11069, C34B4.2, eat-6, B0365.10, nhr-168, F32H5.1, frm-10, C50B8.5, T01D3.6, sptl-3, mtl-2, T08G5.1, cest-1.2, F14D7.6, fntb-1, dlat-1, R02D5.3, ret-1, W06A7.6, mpst-3,
C01G10.7, ahsa-1, bath-36, Y75B12B.16, plc-2, T26H5.9, linc-123, F36G9.13, fbxa-99, T10C6.15, cth-1, skr-3, fbxa-88, cyp-37B1, oac-6, C31A11.13, nhr-193, pptr-1, F13A7.11, clec-240, clc-12, clc-13, F49H6.16, srh-237, T19C9.8,
Y20C6A.1, fbxa-136, Y6G8.2, R10E8.8, C08E8.4, C08E8.t2, Y69H2.9, Y17D7B.7, hrg-10, Y39B6A.1, Y43F8B.2, Y43F8C.13, ani-3, clec-49, Y60A3A.24, Y113G7A.13, srh-166, Y38H6C.24, pha-4, F38A6.6, F38A6.7, num-1, amx-3, M02E1.4, F52D1.2,
ugt-46, F57C12.2, F57C12.6, T19D7.6, F25E2.3, 21ur-14970, ifd-2, rncs-1, vpat-1, lmp-2, R193.2, R193.6, C52B11.5, ttr-37, fbxa-190, F19G12.4, F19G12.8, cnnm-3, twk-26, C33D12.15, pccb-1, ztf-13, C12D12.1, rgs-7, cgr-1,
C18B2.5, C18B2.8, C16B8.3, F48D6.5, F48D6.6, F46H6.12, nhr-35, 21ur-11723, K02G10.9, K02G10.14, R08E3.3, K05B2.2, K05B2.9, cal-5, nspg-14, Y34B4A.13, F35C8.5, sek-4, scav-1, C25F6.18, C25F6.19, sulp-2, W01C8.5, W01C8.13, acs-17,
C15H9.4, C15H9.12, T25B2.2, got-2.2, C14F11.15, lmp-1, C15B12.1, ilys-5, C56E10.3, F38B6.4, asg-2, glr-6, F41C6.7, F14B8.13, clec-86, sur-5, spp-5, C07D8.6, apy-1, pcyt-1, F27D9.13, C14F5.10, unk-1, C34D10.5, C34D10.4,
K07E3.4, F40B5.6, F40B5.7, wrk-1, F41D9.12, F08F1.3, mec-10, K09E2.3, kreg-1, F53A9.8, C28G1.2, sec-15, C28G1.9, B0272.4, B0272.3, F49E2.5, 21ur-15001, F49E2.8, C11E4.11, gst-36, R07B1.5, R07B1.18, cbs-1, W07E11.1, W07E11.7,
F44A6.5, R07E3.4, del-5, ldb-1, clc-1, R08B4.10, snrp-40.1, F08G12.3, asm-2, F08B12.4, F48C5.3, F48C5.8, T25C12.10, T04F8.7, D1053.4, F54F7.8, C49F5.9, pycr-1, atf-6, scd-1, C02B4.9, ugt-50, K03A11.5, F17H10.1, K08H2.10,
F46G10.4, C29F7.2, F18H3.4, cest-13, obr-3, arrd-24, arrd-27, linc-54, nhr-3, H01A20.5, C05G5.1, acd-3, mrp-5, F45B8.9, F09B12.3, F39D8.3, lron-3, Y7A5A.t5, Y7A5A.15, Y7A5A.1, acox-1.6, sgk-1, nas-39, K08B5.2, F22H10.3,
C30E1.8, acdh-7, T25G12.15, C53C11.2, R106.4, F31A3.3, nlp-40, sago-2, mig-1, Y34D9A.8, haf-6, Y48G8AL.13, K12C11.3, egl-30, Y20F4.11, F32B5.17, cpz-1, Y71F9B.9, W03D8.8, W10C8.9, W10C8.13, W10C8.16, cdap-2, T28F2.t1, azin-1,
suco-1, R12E2.13, ppw-1, zig-9, Y119C1B.13, linc-91, Y110A7A.15, Y110A7A.21, bro-1, sem-2, F48C1.3, ppk-1, F55A12.12, F55A12.13, F55A12.14, C09D4.1, pgp-2, T09B4.5, T09B4.21, C10G11.12, C10G11.17, ZC308.5, F57B10.16, C30F12.2, idhg-2,
plin-1, W01A8.2, crml-1, let-522, gcsh-2, T28F4.1, aex-1, etfa-1, T23G11.1, C54G4.16, spe-54, hgo-1, sls-2.6, ZK858.6, pyk-1, spp-25, K10C3.9, K10C3.10, nhr-49, clc-15, pgrn-1, dhhc-2, Y47H10A.3, Y47H10A.5, M01G12.9,
M01G12.8, F14B6.6, asah-1, Y26D4A.21, pals-6, pals-14, F22G12.8, ndx-4, Y37H9A.5, W09G3.6, gpdh-1, hprt-1, clec-10, T07D3.6, T07D3.5, T07D3.4, clec-44, lin-42, fbxa-162, math-40, math-10, ZK250.13, math-42, gba-2, ZK1240.2,
ZK1240.6, F43C11.7, F42G2.9, F42G2.10, F29A7.4, C41H7.2, C41H7.10, ZC239.16, btb-17, btb-16, F19B10.1, mth-1, paic-1, nhr-109, F35D11.4, gst-6, btbd-10, T27F7.8, F09C12.2, C17C3.1, C17G10.11, H41C03.3, tex-2, tat-4, F13H8.11,
C32D5.14, plpp-1.2, epg-5, F54H5.14, F54H5.2, H43E16.1, mir-8192, T02G5.7, maoc-1, dhs-7, ctsa-3.1, linc-107, nhx-2, B0495.11, B0228.7, T05A6.11, T01H3.7, ZK675.7, nrf-6, ufd-2, K02C4.5, F49E12.10, gldi-7, T01B7.5, F07H5.3,
agxt-1, npr-20, C06C3.11, T19H5.6, dnj-20, gstk-1, ZK1320.2, ZK1320.3, aqp-10, F26C11.1, pho-11, 21ur-14218, clec-143, M28.8, M28.10, 21ur-14768, M106.3, F33A8.11, vha-6, F54D5.7, F54D5.19, F07A11.13, F07A11.14, alh-8, F49C5.t3,
F49C5.t4, F49C5.14, F49C5.15, F49C5.t2, clec-4, spds-1, Y46G5A.20, acl-7, clec-66, moe-3, lec-1, E01G4.3, drr-1, C31C9.6, C31C9.7, zipt-2.3, F08G2.12, F08G2.13, F01D5.1, F01D5.8, K04B12.2, K04B12.8, vnut-1, C04H5.9, gst-26,
tig-3, nhr-80, H10E21.1, F30H5.4, clc-19, sucl-2, fbxa-55, fbxa-54, clc-23, fbxa-21, fbxa-79, Y82E9BR.5, fbxa-138, pals-20, Y82E9BR.14, Y22D7AL.t3, Y22D7AL.17, hsp-60, frl-1, fbxa-73, fbxa-66, rbc-2, ndua-8, Y54F10AM.15, let-805,
Y71H2AM.11, Y71H2AM.14, pitp-1, C54C6.7, T24A11.6, T24A11.9, T24A11.10, T24A11.11, acy-3, T24A11.7, T24A11.8, tir-1, R10E9.3, B0285.14, B0285.17, atf-7, B0393.9, clec-5, clec-6, txbp-3, nex-1, C05D2.8, bas-1, B0244.7, B0244.9,
B0244.17, dct-6, T04C9.8, T04C9.11, hmg-1.2, F47D12.9, C05D11.5, F23F12.3, srv-1, T07E3.3, rpn-6.1, F57B9.1, B0280.6, odd-1, B0280.19, B0280.20, rpia-1, B0280.9, viro-2, F37C12.10, F37C12.21, F56C9.8, cls-1, ZK112.4, slc-17.3,
mig-10, F10E9.12, lap-1, prx-19, M01A8.1, C48B4.3, ncx-6, ncx-7, K11H3.13, cyld-1, cts-1, mev-1, jmjd-4, Y66D12A.13, maa-1, Y56A3A.6, cest-12, lonp-2, acaa-2, T12D8.5, aqp-11, dyf-2, lit-1, mir-269, sma-10,
pxmp-4, spl-1, hum-8, asm-3, C18H7.7, C18H7.11, rpl-15, K11H12.3, Y55F3BR.11, W09G12.7, clec-165, F38A1.11, clec-168, C34H4.2, Y41D4B.17, C23H5.8, prmt-6, Y38F2AR.12, daao-1, clec-80, clec-83, mca-3, T26C12.2, clec-67, clec-174,
clec-75, clec-76, W03D2.14, R07C12.4, 21ur-12331, tald-1, M01H9.3, nspg-10, soc-2, 21ur-9599, 21ur-10367, clec-178, T19E7.22, T19E7.25, 21ur-7228, C46G7.1, 21ur-12657, ugt-19, 21ur-2987, 21ur-10477, cpi-1, 21ur-14443, 21ur-6515, 21ur-9673, H10D12.2,
C49A9.6, ugt-24, C49A9.3, 21ur-7564, F58F9.4, acox-3, 21ur-6599, cest-5.2, kola-3, 21ur-15484, H20E11.3, T22D1.21, deb-1, 21ur-14731, elo-3, R05G6.10, C50F7.5, mir-83, C06A6.9, arp-11, Y42H9B.7, fdr-1, C33D9.3, linc-97, bre-1,
C53D6.11, 21ur-14054, C46C2.11, C46C2.12, T20D3.14, C10C5.4, amph-1, F58G6.3, ZK1251.15, ins-7, ZK1251.14, dur-1, ent-7, ech-9, linc-119, ech-8, Y43C5A.2, 21ur-12335, thk-1, F13B12.2, svct-1, F56C4.4, F13H10.3, F13H10.8, F13H10.10,
F13H10.11, mir-53, ard-1, R07H5.13, R07H5.14, B0035.13, lips-5, par-5, M117.3, M117.11, M117.12, trpa-1, VZK822L.2, rbd-1, ZK897.10, pin-2, K08D8.5, C32H11.4, cld-1, dod-21, dod-22, mbug-1, K10D11.2, K10D11.3, K10D11.6
